# methylmalonic acidemia with homocystinuria, type cblJ

Organism: Homo sapiens
Source: GenCC gene-disease validity submissions

Genes (1):
- ABCD4 (ATP binding cassette subfamily D member 4): moderate (autosomal recessive, Ambry Genetics); moderate (autosomal recessive, ClinGen) PMID:22922874 PMID:23141461; strong (autosomal recessive, Labcorp Genetics (formerly Invitae)) PMID:22922874 PMID:23141461; supportive (autosomal recessive, Orphanet) PMID:22922874; 2 more

Identifier: MONDO:0013925
